Organism: Homo sapiens
Source: Enrichr library GeDiPNet 2023
Set type: genes associated with a disease
Resource: http://gedipnet.bicnirrh.res.in/

Genes (135):
SPRY4, CLIP2, FGF17, PROK2, UBA6-DT, CTDP1, NDN, NR5A1, LHB, KISS1, ANOS1, RBM28, DUSP6, SOX9, GTF2I, SOS1, HS6ST1, POU1F1, MKRN3, AXL, MEN1, CDH23, RASA2, SRA1, GNRHR,
IL17RD, KISS1R, LEPR, RRM2B, SOX10, RAF1, NTN1, PTCH1, POLD1, GPR101, SNORD116-1, PCSK1, SIX6, TBL2, LIMK1, CTNNB1, RAB3GAP1, SUFU, RIT1, FGFR1, MRAS, SOS2, BBS9, RNU4ATAC, TYMP,
SMARCB1, HERC2, MAP3K1, PROP1, A2ML1, BMP2, PWRN1, BAZ1B, WDR11, GLI2, PMM2, ZMPSTE24, PWAR1, POLR3A, KAT6B, LHX4, DMRT1, CBX2, HJV, GJB2, NSMF, TP63, PRL, DHH, NPAP1,
GNRH1, GTF2IRD1, PTCH2, SNHG14, WT1, CCDC141, HESX1, AIP, RFC2, PNPLA6, SNORD115-1, FSHB, MKRN3-AS1, PDGFB, LAS1L, CYP19A1, LZTR1, HSD17B3, HFE, SLC29A3, BRAF, TACR3, ANK1, POLG, RAB3GAP2,
PTPN11, CYP17A1, RNF216, RRAS, PLXND1, CHD7, LMNA, SEMA3E, RAD51, NR0B1, NF2, FEZF1, REV3L, NRAS, SNRPN, DCAF17, SOX2, DCC, SEMA3A, KRAS, FGF8, HDAC8, TAC3, PROKR2, OTX2,
MAGEL2, LEP, SRY, CGB3, ELN, FLRT3, POLR3B, SOX3, DNAL4, TFR2

Gene list: Hypogonadotropic Hypogonadism
